# Macrophages, Spleen

Organism: Mus musculus
Source: singleCellBase
Tissue: Spleen

Markers, PMID 32641748 (1):
Nos2

Markers, PMID 31205032 (1):
Adgre1

Markers, PMID 31471106 (3):
C1qa, Il1b, Mmp12

Markers, PMID 31754020 (1):
- Cd68 (CD68 antigen)

Markers, PMID 32929273 (4):
Ly6d Cd79a H2-Aa H2-Ab1

Subtypes: M1 macrophages
Papers: Absence of central tolerance in Aire-deficient Mouse synergizes with immune-checkpoint inhibition to enhance antitumor responses | Preoperative stimulation of resolution and inflammation blockade eradicates micrometastases | Oncolytic Viruses Engineered to Enforce Leptin Expression Reprogram Tumor-Infiltrating T Cell Metabolism and Promote Tumor Clearance | Murine single-cell RNA-seq reveals cell-identity- and tissue-specific trajectories of aging | Meningeal gammadelta T cells regulate anxiety-like behavior via IL-17a signaling in neurons
